Disease: 17,20-Lyase Deficiency, Isolated
Species: Rattus norvegicus
Database: Rat Genome Database disease ontology annotations
Description: This disease involves decreased or absent activity of the enzyme 17-alpha-hydroxylase/17,20 lyase due to loss-of-function mutation(s) in the CYP17A1 gene. The clinical manifestations of the deficiency are dependent on whether one or both activities of the enzyme are affected, and may include hypertension due to reduced 17-hydroxylase activity and incomplete genital masculinization in 46,XY infants due to reduced 17,20 lyase activity.
Identifier: DOID:9000172
Synonyms: CYP17A1-RELATED CONDITION
Parent terms: is a Congenital Adrenal Hyperplasia, Type 5
Evidence codes: ISO sequence orthology

Genes annotated directly (1):
- Cyp17a1 (cytochrome P450, family 17, subfamily a, polypeptide 1): ISO from ClinVar PMID:10720067
